QC-3611
Homo sapiens, Probes & Drugs

Targets (13):
- KDM2A (lysine demethylase 2A): biochemical pActivity 6.09
- KDM2B (lysine demethylase 2B): biochemical pActivity 6.26; cellular pActivity 7.0
- KDM3A (lysine demethylase 3A): biochemical pActivity 5.64
- KDM4A (lysine demethylase 4A): biochemical pActivity 7.0
- KDM4B (lysine demethylase 4B): biochemical pActivity 6.77
- KDM4C (lysine demethylase 4C): biochemical pActivity 6.26; cellular pActivity 7.0
- KDM4D (lysine demethylase 4D): biochemical pActivity 6.96
- KDM4E (lysine demethylase 4E): biochemical pActivity 6.8
- KDM5A (lysine demethylase 5A): biochemical pActivity 7.89; cellular pActivity 5.3
- KDM5B (lysine demethylase 5B): biochemical pActivity 8.7; cellular pActivity 6.0
- KDM5C (lysine demethylase 5C): biochemical pActivity 5.44
- KDM5D (lysine demethylase 5D): biochemical pActivity 4.96
- KDM6B (lysine demethylase 6B): biochemical pActivity 5.64
